Organism: Homo sapiens
Source: Enrichr library Virus-Host PPI P-HIPSTer 2020
Set type: human proteins that interact, or are predicted to interact, with a virus or viral protein
Resource: http://phipster.org/

Genes (22):
- ITGA4 (integrin subunit alpha 4)
- TERF1 (telomeric repeat binding factor 1)
- YWHAB (tyrosine 3-monooxygenase/tryptophan 5-monooxygenase activation protein beta)
- SFN (stratifin)
- TERF2 (telomeric repeat binding factor 2)
- SRC (SRC proto-oncogene, non-receptor tyrosine kinase)
- YWHAH (tyrosine 3-monooxygenase/tryptophan 5-monooxygenase activation protein eta)
- MSN (moesin)
- YWHAG (tyrosine 3-monooxygenase/tryptophan 5-monooxygenase activation protein gamma)
- YWHAE (tyrosine 3-monooxygenase/tryptophan 5-monooxygenase activation protein epsilon)
- BRCA1 (BRCA1 DNA repair associated)
- STAT3 (signal transducer and activator of transcription 3)
- YWHAQ (tyrosine 3-monooxygenase/tryptophan 5-monooxygenase activation protein theta)
- STAT1 (signal transducer and activator of transcription 1)
- EP300 (EP300 lysine acetyltransferase)
- YWHAZ (tyrosine 3-monooxygenase/tryptophan 5-monooxygenase activation protein zeta)
- FN1 (fibronectin 1)
- ESR1 (estrogen receptor 1)
- GRB2 (growth factor receptor bound protein 2)
- UBC (ubiquitin C)
- CD8A (CD8 subunit alpha)
- CTNNB1 (catenin beta 1)

Gene set: Human alphaherpesvirus 1 DNA polymerase processivity subunit (gene: UL42)
